PRMT9 (Homo sapiens): relations recorded in curated interaction databases

PRMT9 interacts with BTNL9 (BioGRID) [PMID 33961781]; C19orf38 (BioGRID) [PMID 33961781]; C3orf18 (BioGRID) [PMID 33961781]; CCAR2 (BioGRID) [PMID 35831314]; COMTD1 (IntAct/BioGRID) [PMID 26186194, 28514442, 33961781]; DKKL1 (IntAct/BioGRID) [PMID 28514442, 33961781]; DUSP26 (BioGRID) [PMID 28675297]; GPR17 (BioGRID) [PMID 33961781]; GYPA (BioGRID) [PMID 33961781]; HCST (BioGRID) [PMID 33961781]; KLRC4 (BioGRID) [PMID 33961781]; P2RX1 (IntAct/BioGRID) [PMID 28514442, 33961781]; PNKD (IntAct/BioGRID) [PMID 26186194, 28514442, 33961781]; RAB5A (IntAct/BioGRID) [PMID 26496610]; RAF1 (IntAct) [PMID 37045861]; RBM7 (BioGRID) [PMID 35271311]; SCRT1 (BioGRID) [PMID 33961781]; SF3B2 (IntAct/BioGRID) [PMID 25737013, 35271311]; SF3B4 (IntAct/BioGRID) [PMID 25737013, 35271311]; ST6GAL1 (IntAct/BioGRID) [PMID 28514442, 33961781]; STAT1 (BioGRID) [PMID 32123171]; STX12 (BioGRID) [PMID 26186194]; TACC3 (IntAct/BioGRID) [PMID 26496610]; TIPARP (BioGRID) [PMID 35439318]; UTRN (BioGRID) [PMID 35831314].
PRMT9 interacts with YWHAB (BioGRID) [PMID 35271311]; ZBTB42 (IntAct/BioGRID) [PMID 28514442, 33961781].